GO term: inositol hexakisphosphate 3-phosphatase activity
Species: Rattus norvegicus
Database: Gene Ontology annotations
Description: Catalysis of the reaction: myo-inositol hexakisphosphate + H2O = D-myo-inositol 1,2,4,5,6-pentakisphosphate + phosphate.
Identifier: GO:0016158
Synonyms: 3-phytase activity; myo-inositol-hexaphosphate 3-phosphohydrolase activity; phytate 3-phosphatase activity
Parent terms: is a inositol hexakisphosphate phosphatase activity
Aspect: molecular function
Evidence codes: EXP inferred from experiment; IEA electronic annotation; ISO sequence orthology

Genes annotated directly (1):
- Minpp1 (multiple inositol-polyphosphate phosphatase 1): enables, EXP PMID:1653239; IEA; ISO
